CNR1/2 -> IL1B/2/4/6/10 Production
Homo sapiens, Enrichr library Elsevier Pathway Collection

Set type: genes taking part in a curated pathway
Resource: http://www.transgene.ru/disease-pathways/

Genes (39):
MAP2K3, CREB1, MAPK14, RAP1A, JUN, PDPK1, RASGRF1, MAPK3, RASGRP1, ITPR1, MAPK9, CNR2, RHOA, IL10, GNAI3, MAPK10, MAP2K4, MAP3K1, MAPK8, MAPKAPK3, MAPK1, IL2, SRF, CNR1, FOS,
GNA15, MAP2K6, MAPKAPK2, RPS6KA5, BRAF, MAP2K1, IL1B, IL6, GNAI2, MAP2K7, GNAI1, IL4, ELK1, MAP2K2
